Organism: Danio rerio
Source: Gene Ontology annotations
Aspect: biological process
Evidence codes: ISS sequence or structural similarity

Genes annotated directly (1):
- slc38a2 (solute carrier family 38 member 2): involved in, ISS

GO term: regulation of glutamate secretion, neurotransmission
Any process that modulates the frequency, rate or extent of glutamate secretion, neurotransmission.
Identifier: GO:1903294
Parent terms: is a regulation of glutamate secretion; is a regulation of neurotransmitter secretion; is a regulation of synaptic transmission, glutamatergic
Regulates: regulates glutamate secretion, neurotransmission
